# Dowling-Degos disease 2

Organism: Homo sapiens
Source: GenCC gene-disease validity submissions

Genes (1):
- POFUT1 (protein O-fucosyltransferase 1): moderate (autosomal dominant, Ambry Genetics); definitive (autosomal dominant, ClinGen) PMID:23684010 PMID:25157627; strong (autosomal dominant, Labcorp Genetics (formerly Invitae)) PMID:23684010 PMID:25229252; strong (autosomal dominant, G2P) PMID:25229252 PMID:25639155; 1 more

Identifier: MONDO:0014130
